# Hsf1 (heat shock factor 1)

Organism: Mus musculus
Source: UniBind robust binding sites
Method: ChIP-seq peaks with a well-placed motif match, within 1000 bases of a transcription start site; from most of the collection's experiments

Genes with a site, most supported first (1124):
Chordc1 Hspd1 Hspe1 Hsp90ab1 Hspa8 Xpnpep3 St13 Stip1 Dnaja1 Mir207 Hsph1 Hnrnpa2b1 Cbx3 Serpinh1 Kctd18 Gm36970 Cacybp 4933417C20Rik P4ha1 Ube2g2 Hsp90b1 Ttc41 ENSMUSG00000092686 Ints2 Ahsa1
Vipas39 ENSMUSG00000106561 Hsp90aa1 ENSMUSG00000095214 Cct8 B130034C11Rik Fxr1 Gm43077 Hspa4l Sh3d19 Cct3 Tsacc Nudc Rsrp1 Acot7 Mrfap1 Dynll1 ENSMUSG00000086368 Uspl1 Mm2pr Gm10974 Ubfd1 Ears2 Dnajb1 Slc25a38
Aox1 Ube2f Cenpf Cep57l1 BC048559 Snx3 Herc4 ENSMUSG00000045391 Oaz1 Ptges3 Castor1 Ccdc117 Zmiz2 Cct4 Xpo1 Canx Ube2b Gm12204 Nme1 Nme1-nme2 Gm11631 Krtap1-5 Krtap4-25 Trim65 Jmjd6
Mettl23 Heatr5a 9430078K24Rik ENSMUSG00000097729 Slc25a29 Mir345 Traf3 Eif5 Klc1 H2bc7 H2ac7 ENSMUSG00000105924 4930447K03Rik Gcnt2 Hivep1 Ubqln1 Mast4 Gpbp1 Clu Naa16 Cct5 Atpsckmt Laptm4b Azin1 Gm49077
Atad2 Cbx6 Npcd Ndufa6 Slc38a2 Gm38144 Ddx23 Wnt1 Abcc5 Tra2b Eif4a2 Snord2 Umps Gm15829 Mrpl18 Tcp1 Ift140 Cramp1 Bnip1 Ubr2 Ccnd3 Rab5a Myl12a Gm49909 ENSMUSG00000117891
Sf3b2 Gm50203 Snora57 1810009A15Rik Mir5136 Gm49416 ENSMUSG00000118047 Ablim1 Snhg7os Golga1 Prrg4 D330050G23Rik Pdia3 Catsper2 Actr5 Zfp335 Zfp335os Gm14321 ENSMUSG00000106000 Spart Ppid ENSMUSG00000087610 Gm42679 Dnajb4 Mpdz
Focad Magoh Fbxo42 ENSMUSG00000048406 Slc35e2 Vwa1 Adgra3 Gm42460 C030018K13Rik Tmem33 Gm40314 Taok3 Arl6ip4 Hspb1 Zfand2a ENSMUSG00000097321 Lncpint Gm42895 Lrrc61 Shq1 Fbxl14 Fkbp4 Gm10069 Sinhcaf Lgals7
Nfkbid Nr1h2 Ptov1 Prss23 Hikeshi Gm15413 Rps13 Gm44777 Slc68a2 Cdr2 Cars2 Bst2 Nutf2 ENSMUSG00000110586 Cryab Hspb2 Parp16 Elovl5 Plod2 B430319G15Rik Atp2c1 Parp3 Azi2 Bcap31 Abcd1
Morf4l2 BC065397 Bag2 Lman2l Cflar Atic A630095N17Rik ENSMUSG00000101328 Ipo9 Dennd1b Gm37045 Gja1 Creb3l3 Apba3 Gm4924 Phlda1 Cct2 ENSMUSG00000112716 Gm22807 ENSMUSG00000082157 Ahsa2 1700030C12Rik Gm47279 ENSMUSG00000024205 Krt19
Nbr1 Brca1 Ubxn2a Cys1 Pole2 Gm47545 Gm39473 Papola ENSMUSG00000053499 Serpinb6a 1110046J04Rik Zbed3 Ppwd1 Cenpk Gm49123 Esco2 Zfp706 Zfpm2 Gm18092 Pvt1 ENSMUSG00000098998 Chrac1 Rangap1 Naa50 Synj2
Dact2 Gm34510 Ergic1 Pknox1 ENSMUSG00000093323 Gm50455 Cntnap5c Abhd3 4930563E18Rik Hspa9 Matr3 Rce1 Malat1 Gm37376 Mrpl16 Fas Loxl4 Dnmbp Set Api5 Tubgcp4 Zscan29 B2m ENSMUSG00000084935 Fitm2
ENSMUSG00000053353 Zmynd8 Spo11 Mcl1 Anp32e Rbm8a 6330549D23Rik Dram2 Cept1 Fubp1 Pip4p2 Dnajb5 Erp44 Invs Btbd19 Macf1 Mtf1 Ywhah Wdr1 Pi4k2b Hspb8 Rpl6 Gm26205 Kntc1 Rsrc2
Psph Cct6a Gm15997 Flnc Cald1 1700065J11Rik Mrps33 Trbv10 Mat2a Particl Cct7 Pradc1 Ankrd26 C1rl Tuba3b Dnaaf3 Gm44698 Dedd2 ENSMUSG00000108523 Bag3 Edrf1 Ifitm2 Gm45717 LTO1 Mcoln1
Saraf Slc37a2 Gm48081 Mir34b Mir34c Dnaja4 Gm47350 ENSMUSG00000095892 Mapk6 4933433G15Rik Plscr4 Poc1a Higd1a ENSMUSG00000111079 C1galt1c1 Stag2 Gm37564 Arpc2 Dnajb2 Serpine2 Ddx59 9230116N13Rik Swt1 Trmt1l Dnm3os
Gm32569 Bpnt1 D730003I15Rik Gng7 Celf5 Zfp873 Washc4 Tmem17 Zfp354b P4ha2 Chrnb1 Tax1bp3 Emc6 Unc45b Nme2 Fbxo47 Gm11630 ENSMUSG00000045065 Gga3 Mrps7 Foxj1 Cybc1 Dnmt3aos 5033421B08Rik Adi1
Timm9 2700049A03Rik Gm10433 Gm48296 Rin3 Brf1 Gm34639 E2f3 Card19 Ogn Spin1 Nup58 Tpt1 Gm4285 Ly6k Il2rb Lgals1 Pacsin2 Prickle1 ENSMUSG00000116190 Rpap3 Atf1 Dnm1l ENSMUSG00000087556 A230028O05Rik
Gm49731 Atg3 Slc35a5 Btg3 Mir6367 Mrps6 Slc5a3 Gm49711 Acat3 Zfp760 ENSMUSG00000086534 Mrpl14 Tmem63b Plin3 Trip10 Gm50020 4930503L19Rik Stard6 Pias2 4930592I03Rik Gm50419 Chka Gm54420 ENSMUSG00000097636 4930447M23Rik
Tor4a Setx Galnt13 Ift70b Slc35c1 Traf6 Duoxa1 Ap4e1 Eif2s2 Dbndd2 Gm11476 Rbm38 Zfand1 Sec62 ENSMUSG00000097786 Cetn4 Bbs12 Gm43439 Gm37170 Scamp3 Them4 Ankrd34a Ptpn22 Wdr77 Atp5pb
Gm42890 Ube2d3 4930539J05Rik Ccn1 ENSMUSG00000097183 Usp33 ENSMUSG00000055216 Ggh Aptx Tmod1 Atp6v1g1 Trim32 Jun Smpdl3b Dnajb6 ENSMUSG00000053121 Mxd4 Gm43837 Ociad2 Slc4a4 Cfap299 Trafd1 Gm42748 Pitpnm2os1 Ubc
Ran Chchd2 Gusb Ywhag Ache Cnpy4 Taf6 Prkar1b Radil Gm43129 Zc3hav1l Zc3hav1 Gm20383 Brpf1 Gm43935 Pyroxd1 Irf2bp1 Opa3 ENSMUSG00000108854 Zfp428 Lipe Rbm42 Arrdc4 Fchsd2 Gm45667
ENSMUSG00000109749 Gm16201 Tmem80 Deaf1 Rplp2 Syt8 Alg11 Ccdc110 Tecr Mt1 Ist1 Ankrd11 2810013P06Rik Rhou Ncam1 Csk Mns1 Tent5a Zbtb38 Gm16295 Sacm1l Ftx Gprasp1 Morc4 Amot
Gm38173 Gm16076 Des Septin2 Sept2 Csrp1 ENSMUSG00000102363 Esr1 ENSMUSG00000097352 Anapc16 Ascc1 Gm16240 Mir1191b Washc3 Elk3 Hmga2 Stat6 Ppp3r1 Ublcp1 Zfp672 ENSMUSG00000087347 Alkbh5 Specc1 Sat2 Slc16a13
Ywhae Mir193a Dusp14 Fbxl20 Wbp2 Sphk1 Sphkos Sec14l1 Gm11729 Gm48558 Arid4a 3110056K07Rik ENSMUSG00000098990 Gm26912 ENSMUSG00000097009 ENSMUSG00000114329 A330048O09Rik Cox7c 2310005E17Rik ENSMUSG00000115275 Tnfrsf10b Gm34150 ENSMUSG00000115752 Arc Larp4
ENSMUSG00000100084 Csrnp2 Krt85 Gm4544 Cpped1 Muc13 Zfp52 9330136K24Rik Pigq Ggnbp1 Hmga1 Gm49774 Rps18 Vps52 Hspa1l Hspa1a Slc29a1 Sema6b Tnfsf9 Gm11110 Rab31 Gm37555 Crem Ankrd29 Fech
Pmaip1 Zfp516 Peli3 Macrod1 Gm50348 Lcor Erlin1 Sec31b Gm38085 ENSMUSG00000087355 ENSMUSG00000087485 Commd3 Pierce1 Gm13448 A930018P22Rik Gm13986 Snap23 Psmf1 Ccn5 Zfp64 ENSMUSG00000074507 Gm37652 Gm17835 Jade1 ENSMUSG00000103843
Gm38357 Gfm1 Ttf2 Mov10 8430436N08Rik Faxc Rragc Gm12905 Zmym6 Akr7a5 Slc66a1 Mthfr Gm13090 Gnb1 ENSMUSG00000057290 Gm31363 Ccdc158 Ptpn13 Vsig10 Gm31314 Serpine1 ENSMUSG00000108207 Gm43029 Nt5c3 Vmn1r4
Herc6 Pole4 Vmn1r43 Vmn1r42 ENSMUSG00000098674 Hnrnpf Gm43863 Zfp9 ENSMUSG00000108196 Arhgdib Gm31108 Med21 Rpl28 ENSMUSG00000093639 Gm38999 Sphk2 Rpl18 ENSMUSG00000108620 Slco2b1 Bmal1 Arl6ip1 Mki67 Lrrc27 Stk32c Gm45328
Phrf1 ENSMUSG00000073778 Klhl2 ENSMUSG00000110453 Dcun1d5 Dync2h1 Cep57 Fam76b Hmg20a Peak1 Ciao2a Aph1b Gm34829 Ddx43 ENSMUSG00000090724 Iqcf1 Vill Xirp1 Gabre Maged1 Pja1 Tspyl2 Paqr8 Kcnq5 Dst
Neurl3 Gm16894 1700066M21Rik 4930558J18Rik Sumo1 Fastkd2 Mdh1b Ngef 1700067G17Rik ENSMUSG00000098368 Gm9991 Gm28382 Bok Gm10538 Btg2 Gm24086 ENSMUSG00000097448 Cdc73 ENSMUSG00000079138 Axdnd1 4930523C07Rik ENSMUSG00000104111 Mir214 Slc19a2 Cfap126
Dedd Ifi203 Gm38245 Plekhg1 Mthfd1l Akap12 Pcmt1 Gm48759 Phactr2 Nhsl1 Echdc1 ENSMUSG00000110830 Fig4 Ak9 Sesn1 Ascc3 Slc29a3 Pldi Pcbd1 Gm30853 Jmjd1c Mcm3ap Ybey Pwwp3a Ndufs7
Lingo3 ENSMUSG00000112110 1500009L16Rik Bpifc Gas2l3 Mir3966 Poc1b Galnt4 Gm48768 ENSMUSG00000112706 Atxn7l3b ENSMUSG00000097185 Rab21 ENSMUSG00000112301 Mirlet7i ENSMUSG00000112237 Gm11955 Peli1 Ehbp1 Fam161a Pus10 Pex13 Rel Gm12148 Havcr2
Skp1 Lyrm7 Tnip1 Sparc Gm12262 Ubb ENSMUSG00000087120 Mpdu1 Gabarap Or1p1 Pafah1b1 Pipox Rad51c Tex14 Hoxb9 Nfe2l1 Mrpl45 Coa3 Cntd1 Slc25a39 Tex2 Abca9 Cbx4 P4hb Gm47847
Gm49384 Tmx1 ENSMUSG00000113302 Dcaf4 Gm46369 Fos Dicer1 ENSMUSG00000088797 Akr1c18 Inhba Gm11292 C230035I16Rik ENSMUSG00000113440 ENSMUSG00000104750 H4c3 Cap2 ENSMUSG00000114752 ENSMUSG00000051805 Srek1 Gm47851 Slc38a9 Rpl15 Nkiras1 Dennd6a ENSMUSG00000057606
Rnase4 Ang Prmt5 ENSMUSG00000090785 Pbk Dpysl2 Gm5464 Kctd9 Cdca2 ENSMUSG00000114446 Piwil2 ENSMUSG00000077577 Ndfip2 Dnajc3 Oxct1 Il7r Stk3 ENSMUSG00000115761 Cyrib Ift27 Gm49694 Ncf4 ENSMUSG00000115854 Triobp Tob2
Ncaph2 Lmf2 Tuba1c Cela1 Gm49500 2310015D24Rik Myh11 Parl Cyp2ab1 Crygs 1600019K03Rik Cldnd1 Sod1 ENSMUSG00000116582 Hmgn1 Wtap Smoc2 Mir99b Mir125a Spaca6 ENSMUSG00000092799 Mirlet7e Zfp53 ENSMUSG00000098164 Prss21
Uqcc4 Gm17382 Bak1 Gm26724 Armc12 Gm41506 Pnpla1os Kctd20 ENSMUSG00000117080 Glp1r Pdxk-ps H2-D1 Rcan2 Gm20517 Bysl Med20 Tfeb Nfya Oard1 Micos13 Acsbg2 Spdyaos E330032C10Rik Gm50034 ENSMUSG00000117375
4933433H22Rik Ppm1b 1110020A21Rik ENSMUSG00000071036 Wac ENSMUSG00000117505 ENSMUSG00000117573 ENSMUSG00000108896 Commd10 ENSMUSG00000117588 St8sia5 Ndufs8 Acy3 B4gat1 Gm50388 Cfl1 ENSMUSG00000043488 Neat1 ENSMUSG00000098986 Sf1 ENSMUSG00000079467 Plaat3 Sgms1 Pcgf5 Ppp1r3c
Lgi1 Gm23113 Gm50323 Scd1 Mrpl43 Twnk Fbxw4 Atp5f1c Kin Mrps2 Ttf1 Slc27a4 Phyhd1 Dab2ip Nr4a2 Klhl23 Hoxd8 Or4b1b Lrp4 Mga Map1a Gatm Dut Ap5s1 Cds2
Slc9a8 Aurka Cstf1 ENSMUSG00000087382 Helz2 Fabp9 Gm37389 Snx16 Mynn Phc3 Usp13 Gm42693 Fgf2 1700017G19Rik Gm37465 Gm30074 Ccnl1 Gm37305 Trim2 Glt28d2 Gm37240 ENSMUSG00000106508 Lenep S100a10 Sars1
Vcam1 Gm43109 Plppr4 Rwdd3 Gm42928 Gm42929 Rad54b Runx1t1 Pnrc1 Dctn3 Rusc2 Tbc1d2 Snapc3 Plin2 Akr1a1 Edn2 Rhbdl2 Gm12903 Sync Gm13091 Kcnab2 ENSMUSG00000065044 Gm42909 Gm32102 Drc1
Agbl5 Babam2 Lap3 Tbc1d1 Olfr1401-ps1 Gm42666 Gm34648 Grsf1 Art3 Cxcl10 Shroom3 Aff1 Ssh1 2210016L21Rik Ncor2 Cops6 Tnrc18 ENSMUSG00000097559 Rac1 Zkscan14 Gm43501 Gm42584 Tnpo3 Mtpn Klrg2
Trbv30 Fam131b Gimap8 Cycs 5430402O13Rik Mindy4 Prdm5 ENSMUSG00000085689 Tmsb10 Lrrtm1 Klf15 Hrh1 Vgll4 Marchf8 Gm44957 Cacna1c Etv6 ENSMUSG00000095674 ENSMUSG00000089636 Apoc1 Megf8 4732471J01Rik Sertad3 Selenov Plekhg2
2310002F09Rik Snord32a ENSMUSG00000065628 Snord35a Snord34 Mir5121 Fam169b Nr2f2 Abhd2 Polg ENSMUSG00000108599 Gm44974 Sema4b Gm44933 Atg16l2 4930431P19Rik Scube2 Ctr9 Gm45588 Gm45473 Gm45110 Fus Tacc2 Tollip Mrgprf
Gm7461 Gm45073 Agpat5 Ckap2 Slc25a15 1810012K16Rik Ido1 Tacc1 Stox2 Gm45772 Slc25a42 Pik3r2 ENSMUSG00000100691 Arhgap10 ENSMUSG00000097882 Smad1 Mir8111 Gcdh Adcy7 Gm28516 Dpep3 1700030J22Rik Yap1 Sesn3 ENSMUSG00000091460
Zfp846 ENSMUSG00000094676 Mir100hg 2300009A05Rik Gm16759 Anxa2 ENSMUSG00000097211 Gm27255 Atosa ENSMUSG00000065037 C920006O11Rik Eef1a1 Zfp949 Mthfs Acaa1a Gm35501 Zfp449 Gdi1 Gm14744 5430402E10Rik Prrg1 Zcchc13 Gm15040 Rps6ka3
